# MP:0000708 thymus hyperplasia

Organism: Mus musculus
Source: Enrichr library MGI Mammalian Phenotype 2017
Set type: genes associated with a phenotype

Genes (25):
- Soat1 (sterol O-acyltransferase 1)
- Cdkn2a (cyclin dependent kinase inhibitor 2A)
- Lgals9 (lectin, galactose binding, soluble 9)
- Stk4 (serine/threonine kinase 4)
- Erap1 (endoplasmic reticulum aminopeptidase 1)
- Trgj2 (T cell receptor gamma joining 2)
- Adrm1 (adhesion regulating molecule 1 26S proteasome ubiquitin receptor)
- Ptpn22 (protein tyrosine phosphatase, non-receptor type 22 (lymphoid))
- Klf13 (Kruppel-like transcription factor 13)
- HLA-DQA1
- Pttg1 (pituitary tumor-transforming gene 1)
- Rnasel (ribonuclease L (2', 5'-oligoisoadenylate synthetase-dependent))
- Cish (cytokine inducible SH2-containing protein)
- Sac3d1 (SAC3 domain containing 1)
- Tbata (thymus, brain and testes associated)
- Lcn2 (lipocalin 2)
- Il2rg (interleukin 2 receptor, gamma chain)
- Tnfsf10 (tumor necrosis factor (ligand) superfamily, member 10)
- Nfatc2 (nuclear factor of activated T cells, cytoplasmic, calcineurin dependent 2)
- Vdr (vitamin D (1,25-dihydroxyvitamin D3) receptor)
- Foxn1 (forkhead box N1)
- Bhlhe40 (basic helix-loop-helix family, member e40)
- Il10 (interleukin 10)
- Cdkn2c (cyclin dependent kinase inhibitor 2C)
- Cyld (CYLD lysine 63 deubiquitinase)
